PRDM14 (PR/SET domain 14)
Homo sapiens, ChEA3 tissue library, muscle

Content: genes co-expressed with the factor in samples of this tissue

Co-expressed genes (300):
OR6C76, FGF8, STK3, OR4C48P, RP11-536C10.21, PGM5P2, ANK3, SAG, KAT7, VN1R31P, CPEB1, SPACA1, TMEM144, C20orf144, GEMIN6, PATE2, OR14C36, RP11-814E24.1, RP11-118H4.3, OR6C75, NKAIN4, AC009313.2, SIX3, CU104787.1, FSCN3,
BIRC7, OR4T1P, ZNF462, OR6C7P, OR4C16, SRGAP1, OR10R2, H3P36, OR52J1P, PDZD7, RP11-529A4.9, TTC39CP1, OR4G11P, OR5M12P, MZB1, OR1AB1P, RNFT2, AL354828.1, NEFMP1, RP3-499B10.3, LDLRAD2, OR11G1P, RP11-603B24.6, OR6C71P, RP11-85L21.5,
RP11-809N15.3, PINLYP, MARK2P5, RP11-536C10.14, RP4-753D5.3, SEC14L3, CYP2B6, AL031601.5, PRRT2, RP11-324H7.1, DNAJB7, SLC24A2, ZIK1P1, RNF223, AC073551.1, OR6C64P, PCDH11Y, C4orf17, RP11-506B6.5, GRM6, RP11-318G8.2, RP11-123C21.2, PDILT, ATP5F1EP1, OR12D2,
CD37, ANKS1B, RP11-107P7.2, RP5-937E21.1, MGAT4EP, SCLY, RP11-235G24.2, AC007040.11, MRNIP, BCAS4, CTRL, MED28P6, RP11-265D19.7, CDHR4, AVL9, A1BG, CUX2P1, OR4A3P, RP11-296C13.1, CYP1A2, VENTXP4, RP11-622J9.1, ZNF397, ZNF26, CCNB3P1,
RP11-597G23.1, ARHGEF26, PCDHB1, ZP3, SYT5, RP11-864N7.1, STPG1, PRMT8, ZBTB8B, FOXL2NB, OLA1P2, BMS1P19, MIA2, GPR37L1, CFAP53P1, AGGF1P9, IKZF3, SLC26A8, C10orf120, CASP14, DPP6, MARVELD3, OR5BN2P, APOBEC3AP1, NCMAP,
SLC35E3, CHST12, ZNHIT1, RP11-44F14.1, H4C3, CLN3, CCDC40, LAT2, AC130464.1, RP11-180I4.1, RP11-617J18.1, RP11-99A14.1, YWHAQP5, MYO15A, ZNF101, ANKUB1, USP8, SNX29P2, OR4G3P, RP11-227H4.1, CTD-2062F14.2, AL138479.3, GFI1B, VN1R36P, HNRNPA1P40,
IL23R, SPIRE2, CDIN1, CFAP221, CCL22, PLPP2, OR4P4, CTSLP2, POLR3GP2, TRAPPC5, MCOLN2, PRSS27, RP11-350E12.6, RP11-490P13.2, RP11-408E1.1, NANOGP1, INSL6, YIPF4, PROM2, SPN, NEK4P3, OR5T3, EFCAB5, SPINK9, SLC13A5,
AC104698.2, CFC1B, HINFP, CTD-2345H1.1, CTD-2206N4.4, HMGB3P5, ZNF285, PSD4, SFXN2, OR5BC1P, C2orf81, TEX35, KRT26, HCAR1, PEX26, RP11-244C20.2, EEF1A1P31, FBXW10, HMGB3P19, LAX1, CST12P, P2RX4, TMEM213, CSAG3, SACK1F,
SH2D3A, OR7E103P, IL12RB1, TMEM154, LRRC74B, METTL8, IARS2P1, MTCO1P25, KIF6, RP11-510D21.2, KATNBL1P1, MTO1, CYP4F8, ORAI2, CA5A, EMC3-AS1, WDR31, RP11-386I23.1, HMGN2P26, CA6, ZNF793, POC1B, RP11-428G5.7, GLB1L3, OR7D2,
GOLGA6L22, RP11-111M22.2, UNGP1, PYHIN1, CHST6, CSTPP1, RP4-551E13.2, DNAAF1, RPS26P30, MARVELD2, GDPGP1, FAM106A, TERB2, PPP5D1P, RAB28P4, RP11-419N10.6, C16orf82, IDO2, TMC1, ZNF716, AC073065.3, ARID5B, RP13-130D24.1, LDLRAD1, OR8H2,
RP11-762H8.2, RP11-81B23.1, RP11-955H22.4, C3orf62, SRARP, ACSBG1, KCTD19, FCAR, PLEKHD1, NPAP1P3, NLRP12, ZBP1, ZNF70, ZNF891, AIPL1, RP11-391J13.1, TCF23, TAS2R41, RHD, C12orf60, FAM227A, ALG9, RPS6KA5, LRG1, RP11-362I1.2,
RP11-58E21.1, RP11-691N7.6, POU2AF1, HSH2D, ME2, RP11-305A4.5, GK5, CATSPERG, OR6C65, RP11-44D5.1, PNPLA1, SPIB, FAM221A, IZUMO1, GSTO2, CDC20B, C12orf43, NOPCHAP1, MTND2P12, ZC3H12D, OR2Y1, TMC2, TFAP4, PAAF1, TSLIG3C
